# GENTISIC ACID

Organism: Homo sapiens
Source: Probes & Drugs

Targets (9):
- CA12 (carbonic anhydrase 12): biochemical pActivity 5.14
- CA9 (carbonic anhydrase 9): biochemical pActivity 5.18
- ALOX5 (arachidonate 5-lipoxygenase): biochemical pActivity 4.12
- PTGS2 (prostaglandin-endoperoxide synthase 2): biochemical pActivity 5.24
- CA14 (carbonic anhydrase 14): biochemical pActivity 4.17
- CA2 (carbonic anhydrase 2): biochemical pActivity 5.39
- CA7 (carbonic anhydrase 7): biochemical pActivity 4.17
- CA1 (carbonic anhydrase 1): biochemical pActivity 5.38
- PTGS1 (prostaglandin-endoperoxide synthase 1): biochemical pActivity 4.75
